phenylalanine-tRNA ligase activity
Aspergillus nidulans FGSC A4, Gene Ontology annotations

Catalysis of the reaction: ATP + L-phenylalanine + tRNA(Phe) = AMP + diphosphate + L-phenylalanyl-tRNA(Phe).

Identifier: GO:0004826
Synonyms: phenylalanyl-tRNA synthetase activity
Parent terms: is a aminoacyl-tRNA ligase activity
Aspect: molecular function
Evidence codes: IBA biological aspect of ancestor; IEA electronic annotation

Genes annotated directly (3):
- ANIA_03824 (phenylalanine--tRNA ligase subunit alpha): enables, IBA; IEA | contributes to, IEA
- ANIA_04086 (phenylalanine--tRNA ligase subunit beta): contributes to, IBA | enables, IEA
- ANIA_06253 (phenylalanine--tRNA ligase): enables, IBA; IEA
